Phenotype: resistance to chemicals: decreased (deferasirox)
Species: Saccharomyces cerevisiae S288C
Database: Saccharomyces Genome Database phenotype annotations
Parent terms: is a resistance to chemicals: decreased

Genes whose perturbation gives this phenotype (69):
- YLR282C: null, heterozygous diploid, systematic mutation set PMID:24360837
- SNQ2 (ATP-binding cassette transporter SNQ2): null, heterozygous diploid, systematic mutation set PMID:24360837
- GPI14 (glycosylphosphatidylinositol-alpha 1,4 mannosyltransferase I): null, heterozygous diploid, systematic mutation set PMID:24360837
- YLR296W (uncharacterized protein): null, heterozygous diploid, systematic mutation set PMID:24360837
- MEC3 (Mec3p): null, heterozygous diploid, systematic mutation set PMID:24360837
- MRPL15 (mitochondrial 54S ribosomal protein mL57 MRPL15): null, heterozygous diploid, systematic mutation set PMID:24360837
- SPO22 (Spo22p): null, heterozygous diploid, systematic mutation set PMID:24360837
- ATG39 (Atg39p): null, heterozygous diploid, systematic mutation set PMID:24360837
- YLR279W: null, heterozygous diploid, systematic mutation set PMID:24360837
- PLM2 (Plm2p): null, heterozygous diploid, systematic mutation set PMID:24360837
- SDS3 (Sds3p): null, heterozygous diploid, systematic mutation set PMID:24360837
- PEP8 (retromer subunit PEP8): null, heterozygous diploid, systematic mutation set PMID:24360837
- YBR284W (metallo-dependent hydrolase superfamily protein): null, heterozygous diploid, systematic mutation set PMID:24360837
- GAL4 (galactose-responsive transcription factor GAL4): null, heterozygous diploid, systematic mutation set PMID:24360837
- RCI37 (Rci37p): null, heterozygous diploid, systematic mutation set PMID:24360837
- YGL072C: null, heterozygous diploid, systematic mutation set PMID:24360837
- SEC72 (Sec63 complex subunit SEC72): null, heterozygous diploid, systematic mutation set PMID:24360837
- ECI1 (dodecenoyl-CoA isomerase): null, heterozygous diploid, systematic mutation set PMID:24360837
- SNF4 (AMP-activated serine/threonine-protein kinase regulatory subunit SNF4): null, heterozygous diploid, systematic mutation set PMID:24360837
- ECM38 (gamma-glutamyltransferase): null, heterozygous diploid, systematic mutation set PMID:24360837
- MLO127 (Mlo127p): null, heterozygous diploid, systematic mutation set PMID:24360837
- WSC3 (Wsc3p): null, heterozygous diploid, systematic mutation set PMID:24360837
- FEN2 (Fen2p): null, heterozygous diploid, systematic mutation set PMID:24360837
- SHO1 (osmosensor SHO1): null, heterozygous diploid, systematic mutation set PMID:24360837
- MSH2 (mismatch repair ATPase MSH2): null, heterozygous diploid, systematic mutation set PMID:24360837
- YIL102C (uncharacterized protein): null, heterozygous diploid, systematic mutation set PMID:24360837
- LCB1 (serine C-palmitoyltransferase LCB1): null, heterozygous diploid, systematic mutation set PMID:24360837
- VPS501 (sorting nexin family protein): null, heterozygous diploid, systematic mutation set PMID:24360837
- PFK26 (6-phosphofructo-2-kinase): null, heterozygous diploid, systematic mutation set PMID:24360837
- PDE2 (3',5'-cyclic-nucleotide phosphodiesterase PDE2): null, heterozygous diploid, systematic mutation set PMID:24360837
- EST2 (telomerase reverse transcriptase): null, heterozygous diploid, systematic mutation set PMID:24360837
- DUG2 (glutamine amidotransferase subunit DUG2): null, heterozygous diploid, systematic mutation set PMID:24360837
- YLR280C: null, heterozygous diploid, systematic mutation set PMID:24360837
- IRA2 (Ras GTPase activating protein IRA2): null, heterozygous diploid, systematic mutation set PMID:24360837
- NKP2 (Nkp2p): null, heterozygous diploid, systematic mutation set PMID:24360837
- LIN1 (U5 snRNP complex subunit LIN1): null, heterozygous diploid, systematic mutation set PMID:24360837
- IMH1 (Imh1p): null, heterozygous diploid, systematic mutation set PMID:24360837
- AFT2 (Aft2p): null, heterozygous diploid, systematic mutation set PMID:24360837
- FTR1 (high-affinity iron permease FTR1): null, homozygous diploid, systematic mutation set PMID:24360837
- GAL7 (UDP-glucose:hexose-1-phosphate uridylyltransferase): null, heterozygous diploid, systematic mutation set PMID:24360837
- CDA2 (chitin deacetylase CDA2): null, heterozygous diploid, systematic mutation set PMID:24360837
- YBR292C (uncharacterized protein): null, heterozygous diploid, systematic mutation set PMID:24360837
- UBC12 (NEDD8-conjugating protein UBC12): null, heterozygous diploid, systematic mutation set PMID:24360837
- YDR271C: null, homozygous diploid, systematic mutation set PMID:24360837
- YLR287C (uncharacterized protein): null, heterozygous diploid, systematic mutation set PMID:24360837
- YLR294C: null, heterozygous diploid, systematic mutation set PMID:24360837
- SKA1 (Ska1p): null, heterozygous diploid, systematic mutation set PMID:24360837
- EXG1 (glucan 1,3-beta-glucosidase): null, heterozygous diploid, systematic mutation set PMID:24360837
- NNT1 (S-adenosylmethionine-dependent methyltransferase): null, heterozygous diploid, systematic mutation set PMID:24360837
- YCR087C-A (uncharacterized protein): null, heterozygous diploid, systematic mutation set PMID:24360837
- ACL1 (ribosomal protein chaperone ACL1): null, heterozygous diploid, systematic mutation set PMID:24360837
- YDR269C: null, homozygous diploid, systematic mutation set PMID:24360837
- APM2 (Apm2p): null, heterozygous diploid, systematic mutation set PMID:24360837
- HRB1 (mRNA-binding protein): null, heterozygous diploid, systematic mutation set PMID:24360837
- FET3 (ferroxidase FET3): null, homozygous diploid, systematic mutation set PMID:24360837
- YIL059C (uncharacterized protein): null, heterozygous diploid, systematic mutation set PMID:24360837
- COQ11 (ubiquinone biosynthesis protein COQ11): null, heterozygous diploid, systematic mutation set PMID:24360837
- RPL7B (60S ribosomal protein uL30 RPL7B): null, heterozygous diploid, systematic mutation set PMID:24360837
- MMS22 (Mms22p): null, heterozygous diploid, systematic mutation set PMID:24360837
- STV1 (H(+)-transporting V0 sector ATPase subunit a): null, heterozygous diploid, systematic mutation set PMID:24360837
- YLR297W (uncharacterized protein): null, heterozygous diploid, systematic mutation set PMID:24360837
- YDR010C (uncharacterized protein): null, heterozygous diploid, systematic mutation set PMID:24360837
- ENT1 (epsin): null, heterozygous diploid, systematic mutation set PMID:24360837
- WHI2 (Whi2p): null, heterozygous diploid, systematic mutation set PMID:24360837
- RSO55 (Rso55p): null, heterozygous diploid, systematic mutation set PMID:24360837
- BSD2 (Bsd2p): null, heterozygous diploid, systematic mutation set PMID:24360837
- CCC2 (Cu(2+)-transporting P-type ATPase CCC2): null, homozygous diploid, systematic mutation set PMID:24360837
- GEF1 (Gef1p): null, homozygous diploid, systematic mutation set PMID:24360837
- SNF7 (ESCRT-III subunit protein SNF7): null, heterozygous diploid, systematic mutation set PMID:24360837
